Organism: Homo sapiens
Source: Harmonizome
Sets of proteins participating in pathways from WikiPathways updated for 2024

## Disorders in ketone body synthesis
Genes: ACAT1, BDH1, HMGCL, HMGCS2, OXCT1

## Direct reversal repair
Genes: ALKBH2, ALKBH3, MGMT

## SARS CoV 2 replication organelle formation
Genes: PIK3R4

## Butyrate induced histone acetylation
Genes: ACLY, AKT1

## Mitochondrial fatty acid synthesis pathway
Genes: ACACA, HSD17B12, HTD2, MCAT, MECR, OXSM

## Malate aspartate shuttle
Genes: GOT2, MDH1, SLC1A3, SLC25A11

## CCL18 signaling
Genes: AK4, CCR8, CDH2, MMP2, PTK2B, ZEB2

## Lamin A processing pathway
Genes: ICMT, LMNA, ZMPSTE24

## Oxytocin signaling
Genes: CD38, GNAQ, OXTR, PLCD1

## miRNA degrading enzymes
Genes: EXOSC4, PNPT1, XRN1

## Arachidonic acid AA ARA oxylipin metabolism
Genes: EPHX2, PTGS1, PTGS2, TBXAS1

## Linoleic acid oxylipin metabolism
Genes: ALOX15, ALOX5, EPHX2

## Influenza A virus infection
Genes: BCL2

## Proline and hydroxyproline pathways
Genes: ALDH4A1, OAT, PEPD, PRODH, PYCR1

## HIPK2 in kidney fibrosis
Genes: HIPK2, SIAH1

## Flavan 3 ol metabolic pathway
Genes: COMT

## Amino acid metabolism pathway excerpt histidine catabolism extension
Genes: AMDHD1, FTCD, GLUD1, GPT2, HAL, UROC1

## Nicotine effect on chromaffin cells
Genes: CACNA1C, CACNA1G, CHRNA3, CHRNB4

## miR 222 in exercise induced cardiac growth
Genes: CDKN1B, HIPK1, HIPK2, HMBOX1

## Linoleic acid metabolism affected by SARS CoV 2
Genes: ACE2, ACOT2, ELOVL2, ELOVL5, FADS1, FADS2

## Metabolism of dichloroethylene by CYP450
Genes: CYP2E1

## SCFA and skeletal muscle substrate metabolism
Genes: FFAR2, FFAR3, GCG, PPARD, PYY, SLC2A4

## Hypoxia mediated EMT and stemness
Genes: DICER1, ZEB1

## Creatine pathway
Genes: CKB, GAMT, GATM, OAT, SLC6A8

## Metabolism of alpha linolenic acid
Genes: ALOX12, ALOX15, ALOX5, FADS1, FADS2, PTGS2

## Sulindac metabolic pathway
Genes: CYP1A2, CYP1B1, MSRA, MSRB2, MSRB3

## Acrylamide biotransformation and exposure biomarkers
Genes: CYP2E1

## Hormonal control of pubertal growth spurt
Genes: GH1, GHRH, GNRH1, IGF1, SST

## Vitamins A and D action mechanisms
Genes: RARA, RXRA, VDR

## Pilocytic astrocytoma
An astrocytoma that is characterized by cells that look like fibers when viewed under a microscope and is located_in the brain. (Human Disease Ontology, DOID_4851)
Genes: BRAF, GRB2, NF1, PTPN11, RAF1, SOS1


Collection: WikiPathways Pathways 2024
